# STX7

Organism: Homo sapiens
Source: Enrichr library BioPlex 2017
Set type: proteins that physically interact with the named protein or belong to its complex
Resource: http://bioplex.hms.harvard.edu/

Genes (47):
SEC13, NOP14, STX10, STX4, SLC31A1, LPAR1, STX8, NAPA, ADPGK, STXBP6, ZKSCAN1, SNAP23, GDPD5, GOSR2, STX18, SNAP47, TYW5, TMEM200A, SEC22B, VAMP7, PTTG1IP, STX6, USE1, GOSR1, YKT6,
STX3, STXBP5, ADCY9, VTI1A, STX16, STX12, STX5, VAMP2, SNAP29, GOLGA2, VTI1B, GLMP, VAMP8, ENPP6, CLDND1, GORASP1, GTF2E2, VAMP3, ZNF101, VAMP4, NOC4L, NAPG
